ABACAVIR
Homo sapiens, Probes & Drugs

Targets (5):
- ALB (albumin): biochemical pActivity 4.36
- ERVW-4 (endogenous retrovirus group W member 4): inhibitor; biochemical pActivity 5.28; drug target
- GAG-POL: inhibitor
- NR1I2 (nuclear receptor subfamily 1 group I member 2): biochemical pActivity 5.01
- PDE4D (phosphodiesterase 4D): biochemical pActivity 5.0
